SERF1B (Homo sapiens): relations recorded in curated interaction databases

SERF1B interacts with ABHD16A (IntAct/BioGRID) [PMID 32296183]; APEX1 (BioGRID) [PMID 28986522]; APP (BioGRID) [PMID 21832049]; AQP6 (IntAct/BioGRID) [PMID 32296183]; CERS4 (IntAct/BioGRID) [PMID 32296183]; CRB3 (IntAct/BioGRID) [PMID 32296183]; ELOVL4 (IntAct/BioGRID) [PMID 32296183]; ELOVL7 (IntAct/BioGRID) [PMID 32296183]; GPR152 (IntAct/BioGRID) [PMID 32296183]; HTT (IntAct) [PMID 22854022]; LRRK2 (IntAct/BioGRID) [PMID 29513927]; MED4 (IntAct/BioGRID) [PMID 25281560]; PIK3R3 (IntAct/BioGRID) [PMID 18230642, 18624398]; REEP4 (IntAct/BioGRID) [PMID 32296183]; RNASEK (IntAct/BioGRID) [PMID 32296183]; SMC2 (BioGRID) [PMID 33961781]; SMC4 (BioGRID) [PMID 33961781]; SNCA (IntAct) [PMID 22854022]; SRPK1 (IntAct) [PMID 23602568]; SRPK2 (IntAct) [PMID 23602568]; TIMMDC1 (IntAct/BioGRID) [PMID 32296183]; TMEM14B (IntAct/BioGRID) [PMID 32296183]; TMX2 (IntAct/BioGRID) [PMID 32296183]; ZRANB1 (BioGRID) [PMID 35944360].